# command interneuron

Organism: Caenorhabditis elegans
Source: Alliance of Genome Resources curated wild-type expression

a type of interneurons whose synaptic output represent a “final common pathway” to motor neurons. The synaptic activities of command interneurons lead directly to the control of locomotion.

Genes expressed here (2):
- rab-6.2 (Ras-related protein rab-6.2): (Nematoda Life Stage, in situ reporter) PMID:22213799
- sol-2 (CUB domain-containing protein): (Nematoda Life Stage, in situ reporter) PMID:22958824

Further genes annotated to more specific terms (160):
acc-1 ace-2 acr-15 acr-16 acr-18 acr-2 acr-5 add-1 alr-1 ast-1 avr-14 cam-1 cank-26 ceh-100 ceh-14 ceh-18 ceh-21 ceh-30 ceh-31 ceh-38 ceh-39 ceh-41 ceh-44 ceh-48 ceh-58
ceh-74 ceh-8 ceh-82 ceh-88 ceh-89 cfi-1 cho-1 clr-1 cni-1 crh-1 csk-1 dbl-1 deg-1 deg-3 des-2 dhc-3 dkf-1 dop-2 dop-3 dop-5 dop-6 egl-3 egl-5 exc-7 fax-1
flp-1 flp-11 flp-18 flp-20 flp-22 flp-26 frpr-1 frpr-16 frpr-4 frpr-5 gab-1 glc-3 glr-1 glr-2 glr-4 glr-5 gnrr-6 goa-1 got-1.2 gpa-14 gpa-16 grk-2 grld-1 gur-3 inx-13
inx-19 inx-6 inx-7 kel-8 kvs-3 kvs-4 lag-2 lgc-35 lgc-37 lgc-38 lgc-54 lgc-55 lgc-58 lim-7 lin-11 lin-29 lin-41 lite-1 mab-21 mab-9 magi-1 mec-6 mps-2 mps-3 mps-4
mpz-1 msi-1 ncam-1 ncs-1 nhr-66 nhr-67 nhr-83 nmr-1 nmr-2 npr-4 nsy-7 ocr-2 oig-1 pdf-1 pdf-2 pdfr-1 pef-1 pept-3 pnc-1 rab-6.1 rig-1 rig-3 rig-5 rig-6 sax-3
seb-3 ser-1 ser-2 sra-11 srab-24 src-1 srg-32 tab-1 tax-6 tol-1 tor-2 twk-2 twk-40 ubr-1 unc-103 unc-116 unc-17 unc-29 unc-3 unc-36 unc-42 unc-46 unc-49 unc-6 unc-7
unc-8 unc-80 unc-9 vab-15 vab-3 vem-1 wrk-1 zag-1 zfh-2 ZK673.11

Identifier: WBbt:0007804
Parent terms: is a interneuron
Child terms with annotated genes: PVC (80); AVB (57); AVA (95); AVD (62); AVE (65)
